Organism: Homo sapiens
Source: Enrichr library Reactome Pathways 2024
Set type: genes taking part in a curated pathway
Resource: https://reactome.org/download-data

Genes (1614):
RPS27A, CALM1, ZNF445, PIWIL4, TP53RK, PSMD1, THOC3, G6PD, GTF3C6, CXXC1, UBC, ITGA4, PRELID1, ZNF273, ZNF506, CAMK2B, NUP88, CPSF3, RPA3, NFIX, INTS11, MAPK1, PSIP1, ACSL1, ZNF614,
KAT5, PSMD12, PRDX1, EGFR, ZNF705EP, XPO5, POLR2I, ZNF621, GTF2H1, RXRA, ERCC3, LAMTOR5, TAF15, PIP4K2A, ASZ1, TAF1L, ZNF382, AFF4, ZNF71, ATP1B4, UBE2C, NPPA, IPO8, SP7, MORC2,
ZNF490, ZNF195, THOC2, PSMC1, ZNF461, CDK5R1, ZNF571, SREBF1, ANGPTL4, RNF2, ZNF418, CEBPA, SMAD6, ARID3A, PSMC6, TAF13, MIR23B, CAMK2D, NUP98, RRN3, ELOC, ZNF547, RYBP, TRR-ACG1-1, FANCD2,
STEAP3, PSMA2, SNAPC4, ARID2, ELOB, GAD2, ZNF551, ZNF92, ZNF585A, ARID4B, SKP2, FANCC, LIPE, SRSF7, CCNT1, YEATS2, YAP1, PAGR1, ZNF587, TPX2, SETD1B, RNMT, TSC2, SOCS3, FKBP5,
TPR, FIP1L1, PSMD2, NOP2, ZNF101, MED6, PGR, CAVIN1, NR2C2, ZNF347, RANBP2, CHTOP, KANSL3, SAP30BP, PRKRA, ZNF337, SNAPC5, ZNF714, ZNF664, HSP90AA1, CNOT11, SIRT3, CREB1, PRKAG1, RHNO1,
ZNF155, CCNG1, FASLG, ZNF726, POU2F2, 5.8S RRNA, E2F8, TASP1, GLI3, SS18, ZNF561, SNRPB, PSMA4, SCO2, HDAC11, SKI, TEAD4, AGPAT2, ZNF599, TRIM33, MED13, ZNF211, CR1, UBE2D1, ARNT,
SETD1A, HDAC10, CBX6, ZNF99, NUP133, MNAT1, GRIA2, INTS7, CSNK2A2, IRAK1, TRI-TAT1-1, CCNH, NOC2L, CSTF2T, MAML1, DNMT3L, DDB2, H2BC15, POLR2C, LMO2, POLR1E, TAF7L, CDK8, NCOA4, POLR2E,
GEM, LAMTOR1, MAX, THRB, ZNF221, DDIT4, ZNF534, MAF, KAT6A, HDAC4, ZC3H11A, SMARCD1, ZNF691, ZNF528, PABPN1, ZNF222, INTS14, TAF2, ZNF266, RELA, JUN, MIR18A, YAF2, AIFM2, LIFR,
PSMB3, CNOT6, NUP54, ZNF771, SKIC8, ZNF619, SMARCA4, ZNF324B, PCNA, SYT10, NR2C2AP, MBD3, IL2RA, HIPK2, NCBP1, ZNF440, MYBBP1A, KAT2B, SESN1, RUNX2, PPP2R1B, ANAPC2, H19, MIR106A, PSMA1,
LDB1, CNOT6L, ZNF761, PTPN11, MAP2K6, ICE2, RPA1, ZNF597, ZNF470, SEC13, BANP, ZNF718, ESR2, HIVEP3, MDM2, NUP160, NR4A2, ZNF200, ZNF721, ZNF514, ZNF676, CUL1, VENTX, ARID1A, KMT5A,
E2F4, SEM1, TDRD12, ZNF566, SNRPF, GRIN2B, ZNF555, CNOT12, TCEA1, H2BC3, ZNF750, CPSF2, ZNF840P, RSPO3, MED20, ZNF582, RUNX3, COX7B, CEBPB, BID, ZNF557, PVALB, ZNF133, POU4F2, PAPOLA,
H4C1, ZNF711, PRKAB2, PLIN1, ZNF439, LEF1, SRSF4, SERPINB13, WRN, ZNF483, RNU1-1, ZKSCAN3, ZNF41, SCD5, PSMD13, ZNF665, ATM, USP9X, OPRK1, CBX4, NPM1, MT-CO3, AJUBA, UCMA, MAGOH,
SRRM1, HDAC7, ZNF658B, MED26, MSTN, MOBP, PHC1, ANAPC7, ANAPC10, CCND3, RFC3, TP53AIP1, TDG, PCGF2, MBIP, POM121C, MED15, HDAC6, CSNK2B, ZNF430, RMI1, PRDM7, ZNF782, INTS3, TWIST2,
TEAD3, ZNF257, SNW1, HDAC5, H2BC13, SOD2, RFC4, PRR5, SERPINE1, H2BC9, ERCC6, TCF7L2, BCL6, ZNF777, FOXO4, HENMT1, NCOA6, STK11, ZNF253, CHD4, PPARD, NR4A1, CRCP, GATA4, GTF2H4,
PNPLA2, NFYA, POMC, RTF1, DYRK2, BDNF, JUNB, RBPJ, NUP37, ZNF774, ZNF30, ZNF662, ZNF45, ZNF202, ZNF658, ING5, ACSS3, ZNF568, MGLL, PTPN1, HIPK1, ANAPC4, CARM1, OGT, HCFC2,
HIGD1C, ZNF519, ZNF607, NKX3-2, GAMT, ZNF596, RAD51, IWS1, MRE11, COX8C, PSMA3, ZNF124, WDR33, POLR3G, SF3B1, PSMD6, ANAPC11, BMAL1, TARBP2, ZNF274, ZNF671, PPP1R13L, ZFP90, TOPBP1, ZNF19,
SRC, PPM1D, DDIT3, TFDP1, ZNF627, GSR, SETD9, ZIM3, ZFP1, KMT2D, SLC38A9, YWHAE, YWHAB, PAF1, RRM2B, ZNF615, RRM2, CDK2, CNOT1, HDAC1, RBM7, ZNF792, NLRC4, DDX39B, SRSF5,
BCL2L11, TRA-AGC1-1, ZNF583, MED25, CDC7, DPF2, CCNK, COX6A2, DPF1, TP53BP2, ZNF772, DNMT1, POLR2J, ZNF37A, RUNX1, COL1A2, AXIN1, CDC26, ZNF425, H2BC12, ZNF626, LSM10, YY1, ZNF611, TFAM,
MEN1, NR1I2, EAF2, INTS10, ZNF804B, BIRC5, SUPT4H1, H2AC18, ZNF556, NUAK1, ABL1, SRSF1, CNOT9, ZNF302, ZNF660, SESN2, MIR-224, ZNF433, ACTB, HNF4G, RNU2-1, TOP3A, ATAD2, H2AC20, ANAPC16,
THBS1, RNU5A-1, ZNF564, ZNF767P, SOX2, SCD, GP1BA, TAF7, H3C15, ZNF343, CASP2, RAD9B, TNFRSF10C, MTA2, MEAF6, ZNF679, ZIM2, AKT1, TRD-GTC1-1, ATRIP, AAAS, NUP153, C19orf84, ZNF677, SLBP,
YWHAG, LAMTOR3, KCTD6, NUP42, GTF2A1, ZNF79, PRKAG3, ZNF773, BARD1, ZNF415, MLH1, BBC3, TBX5, SIN3B, ZNF235, PSMB1, HDAC3, COX6C, CGB3, PHF19, MAPK11, VDR, PSMB7, TAF5, PPP2CB,
JARID2, TNFRSF10D, WWOX, U2AF1L4, NCOA2, ZNF705A, RNU4ATAC, CNOT7, ZNF548, ELL2, 5S RRNA, TAF11, TEAD2, PSMC5, H2AZ2, SGF29, KCTD15, PSMD11, CCND2, TFAP2C, KANSL2, HDAC2, MYBL2, ZNF577, EED,
MAPKAPK5, SUPT6H, PMAIP1, BTG1, DLX6, ZNF546, ZNF436, INTS13, SSB, KMT2C, TRS-GCT1-1, CSF1R, MTA3, TCF12, NUP93, CAMK2G, ZNF140, ZNF705D, MED14, STUB1, SUV39H1, NELFB, ZNF703, SMARCC2, PDK4,
TRR-CCG1-1, CCNG2, ZNF138, ZNF543, PPHLN1, TCF3, SMARCB1, ZNF707, GLS, SIN3A, GADD45A, TET3, ZNF212, ZNF208, TGFB1, ITGBL1, RAD17, HTT, TNRC6B, THRA, MSH2, INTS4, ITGA5, ITGA2B, PHF20L1,
ZNF75A, TTF1, ZNF233, ZNF667, RING1, ELOA2, BRIP1, POU4F1, LPL, ALYREF, NELFCD, CBX3, SS18L1, TRA-CGC1-1, PMS2, GTF2F2, TRV-CAC1-1, ZNF324, ZNF493, IL3, CPSF7, ABCA6, PINK1, NUP58, PSMA6,
ATF2, ACTL6B, RNU12, ICE1, NRBF2, DLX5, TP53INP1, CDKN1A, H2BC12L, COXFA4, HCFC1, ZNF710, CASP10, MAML3, MED16, MLLT3, H2BC1, E2F6, BOD1, PHF20, NCBP2, CDK13, ZFP69, CCNT2, RAD1,
BCL7C, SNRPG, RNU4-1, PF4, POLRMT, FAS, POLR3H, ZKSCAN4, PRKAA2, COX4I1, ZNF624, TBL1XR1, SAP30L, TFB2M, TASOR, GLI2, CPSF4, RNF34, PPP2R1A, ZNF17, NBN, H2AX, BTG2, PCGF5, H2BC11,
AGO1, CCNA2, BCDIN3D, TAF10, PLIN4, PLXNA4, CDKN1B, ZNF702P, GPX2, RARB, SKIL, MIR302B, EHMT2, ZNF226, ZNF586, CLP1, POLR3C, YEATS4, ZNF230, NABP2, ERBB2, ZNF510, MED30, ZNF550, RAE1,
MAML2, POLR2H, APOE, RBBP8, ZNF385A, MPHOSPH8, H2BC5, NR4A3, GRIN2A, PHC2, PLIN2, TAF1A, 45S PRE-RRNA GENE, DDX4, RAD9A, MED7, PRDM1, PARP1, TGIF2, NUP35, HDAC9, ZNF701, USP7, TBP, ZNF75D,
NR1D2, NFIC, DGCR8, ZNF143, FOXO1, LMO1, TRM-CAT1-1, 28S RRNA, NOTCH1, SLC2A3, ITCH, CDC16, AGO2, ZSCAN25, ZNF682, MIR24-1, ZNF136, EAF1, ZNF3, WWP1, ZNF736, COX4I2, FANCI, COX7A2L, ZNF443,
GPRIN1, ZNF431, MIR137, POLR2L, RFFL, NR2F1, BAZ1B, PLK3, NOTCH4, SMAD2, POLR1B, PPARGC1B, H2AC14, ZNF484, ZFP2, RBFOX1, PHF1, CDK9, ZNF699, BAZ2A, ZNF704, CSTF1, PHC3, ZNF473, GTF2B,
UBE2I, SMARCE1, LSM11, ZNF839, TAF6, ZNF18, GSK3B, ZIK1, ZNF669, PBRM1, CASP6, BDP1, ZNF573, PIP4K2C, TNFRSF10B, CCN2, AR, CCNC, CTSL, TRH-GTG1-1, PIP4K2B, ZSCAN32, ZNF709, POLR3GL, H2BC21,
CSNK2A1, ZNF517, ZNF14, UPF3B, ZNF112, SMARCD2, HEY2, CBX2, ZFP14, BRF1, L3MBTL1, CCNE1, ZNF420, SP1, KIT, TWIST1, XPO1, PPP1R13B, TXNIP, ZNF160, ZNF793, NFIA, H3-3A, MT-CO1, MIR215,
AURKA, LUZP4, CDC25C, FOXO6, IGFBP3, MYB, PLK2, GPI, RPRD1A, RBL2, SNAPC2, MECP2, TP53I3, THOC1, KMT2B, EPC1, SESN3, MED17, SNRPD3, ZNF791, PSMB2, TRE-TTC1-1, TMEM219, CDC23, ZNF625,
SMAD4, CHM, GATAD2B, RARA, PHLDA1, CDC27, YES1, BRD7, GTF2E2, USP2, CSTF2, IFNG, UXT, TAF12, MED12, ZNF776, NELFA, ZNF740, PRKAA1, SST, ZNF135, NFYB, TBL1X, ZNF223, PHAX,
H2AB1, POLR3K, POLR2G, JMY, ERCC2, TCF7, THOC7, INTS12, TFAP2A, CAMK2A, IL2, NR1H2, RABGGTB, SUMO1, TGIF1, PPP2CA, PSMD7, TNRC6C, DNA2, MYC, SEH1L, ZNF775, ZNF224, NR5A2, CNOT4,
CHD3, ZNF678, CRH, KRABD5, POU2F1, SAP130, MET, MCRS1, LAMTOR4, DICER1, CPSF1, ZNF43, ZNF205, ZNF705G, ZNF311, H2BC17, ZNF606, ZNF680, KCNIP3, ZKSCAN8, POLR1H, LAMTOR2, ZNF287, SGK1, MIR20A,
ZNF563, TCF7L1, SNRPE, CSTF3, TFAP2B, ZNF398, PCGF6, PSMA5, ZNF429, ZNF765, TET1, RRAGB, COL1A1, ELF1, ZNF480, POLR1C, ZNF263, SPOCD1, ZNF74, PCBP4, PSMD14, TAF1D, CDK7, FURIN, ZNF34,
FABP4, RAD50, TRS-CGA1-1, RPTOR, MAGED1, PPP2R5C, TRL-CAG1, TAF1B, TSNAX, THOC6, INS, ZNF446, ZNF354C, ZNF227, CSF2 GENE, CAV1, VEGFA, ZKSCAN7, PAX5, BMP2, ELOA, ZNF33B, RRAGD, ZNF730, CD36,
NAMPT, PIWIL2, CTNNB1, AKAP8L, NUP210, NR3C2, POLDIP3, YBX1, ZNF320, MDC1, COX7A1, APAF1, SATB2, ZNF567, NCOA3, POLR3D, ZNF689, L3MBTL2, DR1, ZNF334, ZNF154, ZC3H8, TAF9B, ZNF213, PRDX2,
ANG, TRL-TAG1-1, PRMT1, INTS6, RHEB, WDR5, KMT2A, ANAPC5, CDK5, ELF2, PRKCB, TXNRD1, PRMT5, NDRG1, MED10, ZNF717, CNOT10, SUZ12, ZNF735, COX5B, MMP13, NR6A1, ELOVL5, ZNF100, CTDP1,
CDKN2B, ZNF114, DDX39A, NR3C1, PRKAB1, KCTD1, CDK12, AEBP2, GLS2, FBXO32, ZNF486, RPRD1B, ZNF184, SMARCC1, NFKB1, RET, SAP18, TDRD9, ZNF354B, MTA1, RAN, AGRP, MYBL1, GTF2H5, ZNF169,
ZNF317, CHEK1, ZNF33A, HUS1, TADA2A, MLLT1, COX8A, CDK4, SMURF2, H2BC14, RPA2, GTF3C4, POLR3F, ZNF175, MIR132, ZNF668, ZNF333, TRG-GCC1-1, TEAD1, POLR2F, HAND2, DHX38, ZNF727, HNF4A, NCOA1,
UBTF, CYCS, ZNF354A, SOX9, TRG-CCC1-1, PPARG, CAMK4, PEX11A, SCMH1, ZNF2, NFATC2, PCK1, ZNF254, CDK6, RFC2, NUP43, ZNF816, ZNF616, ZNF737, RMI2, TRQ-CTG1-1, SRSF3, PLAGL1, ZNF613, SUPT5H,
SUMO2, MBD2, RXRG, ZNF560, SRSF11, GTF2A2, GAD1, NR0B1, MDM4, ZNF595, KLF4, TAF4B, RRP8, TAF3, IL6, H2AC4, TAL1, ZNF282, ZNF600, ZNF215, G6PC1, PSMC2, ZNF562, AURKB, ELL,
POLR1D, ZFHX3, NCOR2, ZNF26, TAF9, PTEN, ZNF419, ZFP30, ZNF180, INTS1, PTPN4, ZKSCAN5, PML, PSMD3, ZNF264, DDX21, ZNF426, NUDT21, MAPK3, AUTS2, GATA2, NDC1, ZNF732, TAF1, POLR3E,
RNU11, NELFE, ZNF860, HDAC8, ESR1, GCK, RORC, RRAGC, ZNF28, ZNF304, RBL1, PSMB5, SUDS3, KDM6A, ZNF189, ZNF225, MOV10, EIF4A3, ZNF570, ZNF785, TRIM63, GTF2E1, TNFRSF18, PSMB4, MIR24-2,
NR2C1, GTF3C3, ZNF565, SETDB1, MAPK14, ZFP69B, GPS2, CNOT2, RFC5, ZNF468, TRP-TGG1-1, ZNF641, NUP85, NR2F6, ZNF530, LPIN1, TET2, CASP1, PPARGC1A, ZNF460, NPAS4, PRMT6, ZNF749, ZNF383, POLR1G,
MOV10L1, ZNF479, GTF2H2, PDPK1, RBM8A, NUP214, BAX, MED24, ZNF786, GATA3, PSMB6, ZNF496, NUP50, TP63, ANAPC15, ZNF554, MIR26A2, CBX5, ZNF485, ARNT2, RABGGTA, OPRM1, SRSF6, RPAP2, RB1,
ZNF589, CNOT3, RICTOR, YWHAH, CPSF6, BRF2, MED4, MEF2C, TRK-TTT3-1, POLR3B, MIR17, ZNF729, FOXO3, ZFPM1, ZKSCAN1, ZNF75CP, EP300, NUP107, AGO4, SNAPC3, DLL1, ZNF584, ZNF746, ESRRG, TAF8,
HSPD1, RARG, TSC1, ZNF559, TRPC3, GTF3A, NEDD4L, PRKAG2, EXO1, ZNF416, KRABD4, TRV-AAC1-1, ZFP28, ZNF670, PRKCQ, THRSP, ZNF875, NR2E1, HEY1, RNGTT, ZNF250, BOD1L1, ZNF286A, INTS2, CCNA1,
ZNF700, FKBP6, UBE2E1, MIR675, ZNF649, ZNF684, PPM1A, GTF2F1, HES1, MIR26A1, POLR2K, PERP, TGFA, TRIM28, RGCC, ZNF141, PIN1, BMI1, COX5A, PSMA7, PCF11, H2AC7, KAT8, ZNF688, NABP1,
MED31, TP53, DPF3, TRP-AGG1-1, ZNF790, H2BC26, CTLA4, KDM5B, ZNF724, BRD2, ZFP37, ZNF350, BNIP3L, KANSL1, NOTCH3, NR1H3, CREBBP, NPY, LGALS3, ZNF716, NOTCH2, MIR27A, ZNF770, INTS5, ZNF569,
SOCS4, CTSK, ITGAL, ING2, MED8, DPY30, CASC3, ZNF540, ZCCHC8, ZNF432, ZNF285, RORB, YWHAQ, SRSF9, OCLN, NCOR1, ZNF23, AKT3, COX7C, ASH2L, BRD1, NR5A1, RBBP5, BRPF3, COX6B1,
RRAGA, CAT, RPRD2, UHRF1, TRV-TAC1-1, SMARCA2, GATAD2A, PIWIL1, TJP1, UBE2S, ZNF799, TFAP2E, ZNF10, ZNF726P1, SUPT16H, SRF, SMARCA5, TSN, SSRP1, GTF3C1, ACTL6A, FOS, BCL7A, MIR145, ZNF25,
TFDP2, TIGAR, ZNF267, CNOT8, SYMPK, UBA52, LBR, ZNF521, ZNF552, RBX1, ZNF558, TDRD1, ADIPOQ, CCND1, SPP1, E2F5, TTC5, NUP188, RORA, INTS8, MTERF1, NRBP1, SMARCD3, CDC73, DAXX,
ZNF157, TP73, ZNF544, ZNF256, ZNF655, LEO1, IGFBP1, WDR82, ZNF331, WWTR1, BLM, SLU7, STAT1, ZNF778, POLR3A, NR0B2, ZNF471, TRK-TTT1-1, CTR9, AKT2, ZNF605, UBE2D3, RBBP4, DEK, BGLAP,
MGA, ZNF738, GATA1, TRIAP1, ZNF692, PRKACA, MLST8, NR2E3, PITX2, ZNF549, DROSHA, TFAP2D, SMURF1, PPARA, ZNF610, CRADD, TRA-TGC1-1, INTS9, PSMC3, RBFOX3, SIRT1, NKX2-5, ZNF697, RAD51D, ZNF681,
TNFRSF10A, ZNF197, ZNF747, POLR2B, FZR1, POLR2A, CDKN2A, CIDEC, BRCA1, ZNF696, ZNF441, ZZZ3, COX6A1, FOXP3, H2BC4, MAPKAP1, ZNF417, NFYC, COX7A2, POLR2D, ESRRB, GTF3C5, ELL3, CITED1, POM121,
CITED4, NFIB, ZNF442, ZNF454, CCNE2, THOC5, SSU72, MYL9, KRAS, MED27, TNRC6A, BRPF1, MSX2, MED23, ZNF706, U2AF1, ADRM1, ZNF675, PIDD1, JAG1, SMAD7, ZNF394, H2AJ, TAF1C, KRABD3,
GTF3C2, ZNF500, ZNF268, COX6B2, DNMT3A, SRSF2, H2AC6, RBBP7, ZNF620, NR1H4, FYTTD1, TXN, E2F1, RETN, H3C8, MAEL, CLDN5, ZNF20, MT-CO2, ZNF713, NR1D1, CHEK2, ATR, SKP1, AGO3,
MIR378A, TADA3, ZNF585B, CBX8, ATXN3, DNMT3B, NUP62, ZNF300, ZNF234, TRE-CTC1-1, CPAP, CBFB, PAXIP1, ZNF708, UBB, IQSEC3, ZNF93, ZNF764, MTOR, PRELID3A, BCL2L14, ZNF70, SNAPC1, DGAT2, TAF4,
SAP30, ZNF529, BLK, MYO1C, SPI1, ZNF248, SARNP, SFN, EZH2, REST, PSMD8, RNA45S5, 18S RRNA, PIP4P1, SMAD3, ELAC2, MED1, NUP155, ZNF77, CCNB1, CTSV, CITED2, MAGOHB, PRDX6, KAT2A,
MTF2, TDRKH, YWHAZ, CDK1, FOXG1, MAMLD1, RBM14, ESRRA, ANAPC1, NFE2, TDRD6, E2F7, U2AF2, MTREX, KAT14, GTF2H3, PLD6, NUP205, ZNF214, PSMC4, ZNF492, POLR1F, ZNF12, IHH, GPAM,
RXRB, BCL7B, CDC40, CGA, ATF7IP, EHMT1, RNF111, ARID1B, NR1I3, SMAD1, SMYD2, POLR1A, RNPS1, SRRT

Gene list: Gene Expression (Transcription)
